Organism: Danio rerio
Source: Gene Ontology annotations
Aspect: molecular function
Evidence codes: IBA biological aspect of ancestor; IEA electronic annotation

Genes annotated directly (1):
- tkta (transketolase a): enables, IBA

Genes annotated directly: enables, IEA (5):
dhtkd1, hacl2, ogdha, ogdhb, ogdhl

GO term: thiamine pyrophosphate binding
Binding to thiamine pyrophosphate, the diphosphoric ester of thiamine. Acts as a coenzyme of several (de)carboxylases, transketolases, and alpha-oxoacid dehydrogenases.
Identifier: GO:0030976
Synonyms: aneurine pyrophosphate binding; cocarboxylase binding; diphosphothiamin binding; thiamin pyrophosphate binding; TPP binding
Parent terms: is a vitamin binding; is a anion binding; is a cation binding; is a quaternary ammonium group binding; is a heterocyclic compound binding; is a sulfur compound binding
